Disease: idiopathic interstitial pneumonia
Species: Rattus norvegicus
Database: Alliance of Genome Resources disease annotations
Description: A pneumonia located in the lung parenchyma of unknown cause.
Identifier: DOID:2797
Synonyms: diffuse idiopathic pulmonary fibrosis; idiopathic fibrosing alveolitis; idiopathic interstitial pneumonias
Parent terms: is a interstitial lung disease; is a pneumonia
Child terms with annotated genes: cryptogenic organizing pneumonia (2); desquamative interstitial pneumonia (1)
Evidence codes: IEA electronic annotation; IEP expression pattern

Associated genes (7):
- Ctss (cathepsin S): marker via orthology, IEA based on CTSS (Hsa)
- Cxcl6 (C-X-C motif chemokine ligand 6): marker via orthology, IEA based on CXCL5 (Hsa)
- Icam1 (intercellular adhesion molecule 1): marker via orthology, IEA based on ICAM1 (Hsa)
- Il6 (interleukin 6): marker, IEP PMID:10988147
- Keap1 (Kelch-like ECH-associated protein 1): marker via orthology, IEA based on KEAP1 (Hsa)
- Mtor (mechanistic target of rapamycin kinase): implicated via orthology, IEA based on MTOR (Hsa)
- Scgb1a1 (secretoglobin family 1A member 1): marker via orthology, IEA based on SCGB1A1 (Hsa)

Further genes annotated to more specific terms (3):
Tnfrsf1a, Tnfrsf1b, Sftpc
